Organism: Macaca mulatta
Source: Gene Ontology annotations
Aspect: biological process
Evidence codes: IEA electronic annotation

Genes annotated directly: involved in, IEA (4):
DCK DGUOK TK1 TK2

Further genes annotated to more specific terms (7):
A0A5F7ZFW5 RRM1 TYMS SHMT1 DUT DCTD A0A5F7ZE21

GO term: deoxyribonucleoside monophosphate biosynthetic process
The chemical reactions and pathways resulting in the formation of a deoxyribonucleoside monophosphate, a compound consisting of a nucleobase linked to a deoxyribose sugar esterified with phosphate on the sugar.
Identifier: GO:0009157
Synonyms: deoxyribonucleoside monophosphate anabolism; deoxyribonucleoside monophosphate biosynthesis; deoxyribonucleoside monophosphate formation; deoxyribonucleoside monophosphate synthesis
Parent terms: is a nucleoside monophosphate biosynthetic process
Child terms with annotated genes: purine deoxyribonucleoside monophosphate biosynthetic process (3); pyrimidine deoxyribonucleoside monophosphate biosynthetic process (8)
